Gene list: hsa-miR-548ae
Species: Homo sapiens
Database: Harmonizome dataset TargetScan Predicted Nonconserved microRNA Targets
Link: http://www.targetscan.org/cgi-bin/targetscan/vert_70/targetscan.cgi?mirg=hsa-miR-548ae
Set type: microRNA
Association: target gene-microRNA associations predicted using nonconserved miRNA seed sequences
Measurement: association by computational motif search

Genes (1136):
DLGAP2, SLC17A2, MPHOSPH9, NUP107, SERPINB8, C16orf46, LHX9, NSMCE3, INTS10, PPIH, DMRTA1, FBXL20, CYP24A1, TLR10, HNRNPF, TMEM67, DNAJC19, NANOGNB, ZNRF2, TM7SF3, TCEA1, TXNIP, DAZL, YAF2, BMX,
ARHGAP45, C4orf51, NRBP2, MED30, CCL3L1, CNST, KCTD3, NUP62CL, TMEM87A, RUMY1, TLDC2, SP1, ADH7, NFU1, RECQL, LEMD3, FOXJ1, USP13, DIMT1, ZNF610, B3GALNT2, MDFIC, PSIP1, HECTD2, CCL3L3,
SLC16A7, TM4SF4, NPM3, PUS7L, ASNSD1, BCAR1, TMPRSS11F, WEE2, PTPRK, NXPE1, GAS1, TVP23C, TVP23B, CCZ1, KIAA0586, RBM44, CCDC102B, ZNF608, TEX55, HR, ANO5, ITGAE, B3GAT1, DDA1, SOS2,
DCP2, RIPPLY3, STIM2, KIAA1210, CCDC73, SNX31, WDR44, PRKDC, CNKSR2, GUCY1B1, SMAD6, EDNRB, LYSMD3, PRPF6, AGR3, PSPC1, AK9, EXOSC9, IFI16, GABPB1, SLITRK3, ABCD3, ALG10, DDX55, DCAF17,
SNX14, POLR1D, RUMY2, SNAI2, EMC1, DCHS2, RUMY4, GPR75-ASB3, PDE4DIP, SGO1, TDRD6, ZNF518A, FRA10AC1, CROT, RSPO3, DCDC2, IRAK3, ZNF492, DEPDC1B, DNAAF4, GOLGA5, SRSF8, TANC1, GPR160, PIK3C3,
TRHDE, FARP1, ICE2, BDP1, L2HGDH, ANKRD28, CCDC121, RAI14, VCPIP1, BEST4, TXNRD3, TOR1AIP2, ASB3, CWC25, GPR37, ZIC2, MDC1, PDE4D, PTCH2, SERPINB7, AZIN1, MIR646HG, ACTR3B, ANAPC1, ZNF519,
KNTC1, PLCL2, TSLIG2, PTH2R, EPG5, FBXO43, WBP4, SNW1, ZNF423, SNAPC1, WDR5, TMED2, DNMT1, CALHM2, TSLP, CASP12, DNA2, DNAH14, OXGR1, PTPRZ1, MRPL44, BANK1, SUFU, SLC68A1, RIOX2,
SP100, SLITRK4, COL5A1, AGBL3, PIAS2, SCLT1, DPH6, SPINT2, SMARCB1, KRTAP4-3, CILK1, WHAMM, SLC22A3, ABCA5, RNF139, AFF1, ABI3BP, COL15A1, PCGF3, UBE2Z, HENMT1, COA5, FBLN2, BORCS5, CARTPT,
ASPH, LINC02860, LUC7L3, SBNO1, ACVR1C, FAM177A1, LNX1, FUCA2, RFT1, LRGUK, SRR, LSM14A, HDX, SLC35D1, OAS3, PCDHB12, AGK, PPIL2, SLC9A1, CFTR, ZNF860, PABPC5, ALG10B, LAMTOR3, PPP2R2B,
GTF2B, FAM220A, FMO5, YIPF4, NIN, BPNT1, SLITRK2, CALU, DCX, JARID2, EPOR, ZNF750, CFAP61, DENND1B, MAPK6, ENTPD2, VHL, AGGF1, KLF5, SCFD2, CHFR, RFX8, RSBN1, ALDH18A1, UBE2D1,
TRDMT1, FNIP1, C5orf15, PDGFRL, AGO2, AK4, DDX4, TMX2, ABCD4, NDUFAF7, SYNRG, CCNC, SKIC3, HMGB1, KIF18A, PADI4, POLR1F, RIOK1, FAM171B, SNX16, BMERB1, ZNF568, DHX32, FBXL17, MMP20,
U2SURP, RPGR, ATP8B1, ZNF236, CRYL1, GIMAP1, DLD, CCL3, ZBTB40, CRISP1, C17orf58, JRKL, PALM2AKAP2, SIK1, ZNF507, NKAPL, SIX6, GGCX, ZNF326, NEMP1, RBBP8, MLLT3, ZNF280D, UNG, HPRT1,
SUB1, IL4, MTFMT, ZNF20, SERBP1, PPM1B, C15orf40, TNPO1, STYX, PRPF38A, HSPA9, DHFR, TBC1D32, SATB2, PRRC1, MRTFB, CIP2A, BTG2, PDSS1, ADAM17, ACTN2, TRIM5, DPH7, ERO1A, OSTM1,
PENK, ROCK2, HACE1, CTXN3, ZNF333, KIAA0753, ZDHHC21, RASGRP1, PROSER2, TMEM50A, ADAM9, KLRG1, RNF111, CTCFL, GAL3ST1, HS3ST3A1, FBXL5, LY75, TAF2, MMP8, SLCO5A1, ARL6IP5, NUP133, VPS37A, ADAM28,
BANF1, NUDT21, YEATS4, EFR3A, REDIC1, RAC1, RNF138, LINC02915, ACTR6, NAPG, AOX1, KCNMB2, MEF2C, DSG3, OSBPL3, MATR3, IRAK2, SOX11, ERBB2, ACOT2, TENT2, CLGN, CBFB, SPDYA, GSR,
ZFP1, ZNF460, PGRMC1, SMC6, IQGAP2, L3MBTL3, ZNF322P1, BLM, NOC3L, ZNF529, PHF20L1, ITGAV, SELENOF, PLAC8L1, EAF1, N4BP2L2, MOB4, BLOC1S6, IBSP, CDPF1, DLX3, STRA6, KBTBD4, RAD54B, ZYG11A,
MAP2, TBX2, CFAP65, TEX15, PROK2, IL1B, FCHO2, C2CD4B, HSPE1-MOB4, WDR43, TLL1, CNOT12, LAPTM4A, CXCR4, ARL4A, KLHL9, ADCY7, PIK3IP1, GABRB3, RFX3, ABCG2, ZNF678, RELCH, GSK3B, ZBTB1,
CD86, TXK, POFUT1, FAM81A, MAP3K2, ANK3, NMUR2, RRP15, PARP12, RPS6KA6, B3GALT2, FGFR2, CXCL8, CRIM1, EML2, GPR137B, COLGALT1, GPR155, TMTC4, CD163, PLIN2, EXOG, MLLT11, ARV1, ABCC5,
WDR37, LCA5, BBS5, UTP23, ARF1, TBL1X, FYB1, LRIT3, DMXL2, TSPO, CCDC125, GOLPH3, PM20D2, FYTTD1, SLC18B1, LEKR1, CNOT11, OCLM, PRELID3B, FSAF1, PHF14, ST6GALNAC3, VPS13C, ENO4, SERPINB1,
SERPINB2, SPATA13, USP9Y, RIMKLB, AGMO, RTL9, HIGD2A, CRHBP, RBM24, TSR1, SLC4A7, MKNK2, ALKBH8, SUCNR1, RANBP3L, TP53BP2, RGS13, SWAP70, DNAJB14, ATP6V0A2, ZNF367, FAM174B, CHAC2, WDR76, MCTP1,
UTP11, CSF3R, LIMS1, DCAF8L1, SQLE, IL33, EYA1, ST8SIA4, DCLRE1B, NWD2, CFLAR, FAM216B, RUVBL1, PKN2, WSB1, ETNK1, PIGP, G2E3, ZSCAN23, HERPUD1, DTX3L, SLC15A2, ZNF107, TKTL1, CDKN2B,
CNTNAP3, ZNF200, SERP1, KDELR3, SIX4, HNF4G, STAM, ZBTB18, ZNF772, HACD1, ZNF23, COG6, SART3, GJD3, AASDHPPT, IDS, PABPC1L2A, FRY, RBMS3, STRN3, ZMYM4, S1PR3, HEY1, BZW1, WDR83OS,
ITGA4, HOXA10, FCER1A, ADAM12, IFT70A, SNRPD1, CKMT2, SMIM13, BBOX1, IGSF5, FGFR1OP2, ZNF33B, TTC14, ZNF140, DSC2, RRH, KRT222, FTH1, ATOSA, AKIRIN1, DAZ3, DAZ2, DAZ1, DAZ4, PWWP2A,
DEK, RASGEF1A, B4GALT4, RPIA, ZFP69, NAP1L1, FZD1, ZNF382, LPAR4, SUN2, DLG3, ATL2, DUT, FAN1, NDFIP1, FLCN, CDC14A, KLHL20, SGMS1, CEP41, SOST, CYP17A1, DZIP1, FBXL4, RPL31,
ABCA1, GRPR, DENND4C, PTGS2, TRUB1, SMC1B, HAS3, LMBR1, IMP3, DRAM2, PEX19, ZNF814, ZNF469, PRMT3, TRIM33, LMAN1, XKRYP7, NR3C2, S100PBP, CPPED1, MTRF1L, AKAP5, DZANK1, VPS4B, MICAL3,
ZNF845, ELAVL1, GTF3C3, CCDC81, SLC25A16, EID1, GSS, THOC3, CEP57L1, PNPLA4, CSF1, CLVS1, ANAPC16, SHPRH, XKRY, LIFR, PELI2, ITGAD, PDK1, SORBS2, ADSS2, FAM76A, USP9X, PPA2, KRIT1,
DYNLT3, SYNPO2, PTPN21, DAAM1, COPS3, RBAK, ATP6V1E2, PLGRKT, KLHL42, JAK2, FHDC1, CERKL, SEC22A, ACTR10, PARG, UBR7, RGPD5, NFXL1, MYNN, ANGPTL5, CLASP2, KAT2B, PIEZO1, ANXA2R, FAT4,
SLC10A4, SPAG8, ARHGEF26, IL6R, NMNAT1, LGR4, GCC2, CR2, RGPD4, BHLHE40, LCOR, HERPUD2, CYP1B1, ANKRD10, GFI1, CDC42, ARHGAP32, HECTD1, FAM3C, PDLIM2, CDNF, DCAF4L2, ISM1, RFK, SPOCK3,
SLCO3A1, GPR75, TMEM14A, KLF11, RAB4A, PEX1, PCDHB15, NAGPA, ESM1, AGT, BNIP5, UACA, GUCY1A1, ZNF607, USP47, ANO6, SLC9D1, SEC62, PTPDC1, CTDSPL2, HPS3, NHLH2, GBP6, BTBD1, IFT81,
ADGRL4, THRB, GATAD1, FXR1, GADD45A, ZNF33A, CAPZA2, OCIAD2, SOD2, XG, PROSER1, SLC6A14, ZNF626, RIMS1, PHF21A, DLL1, RAD51AP1, RPGRIP1L, ZNF704, RAB40B, PNN, EREG, KASH5, IMPACT, SSU72,
MMD, LRRFIP1, ROM1, F13A1, NUF2, FAM227A, PDGFD, CCNY, ST18, WARS2, ARL4D, MICU3, ANKH, STEAP4, GTPBP3, CWC15, RGPD6, RGPD8, TRA2A, SLCO4C1, FBXO8, LRRC2, SEC61B, ARHGAP39, ALS2,
OSBPL8, PACS2, RNF169, SLU7, PCDHB2, OSBP, NUP50, MN1, SLC5A7, SPOCK1, ARAP2, ABCC9, PLEKHG1, FAM153B, THUMPD1, THUMPD3, SMARCA5, TMEM236, ZNF639, STXBP3, BTBD8, SMCHD1, PDE1A, MRS2, CEMIP2,
SLC9A9, ARHGEF39, PRR16, PTN, FAM217B, ARHGAP18, PBRM1, GDF6, OSTC, UXS1, ASB9, C3orf38, JADE3, OTOR, LDB1, BMPR1B, ITGA2, SRD5A2, FUBP1, PCNX1, ATP7B, ADCY9, EDC3, CBLL1, ATP10D,
UBA5, NFKBIZ, TP63, PROS1, DCTN6, MAP4, LMOD2, MTPAP, SCD, RB1, PLA2R1, DACT1, VCF1, CLPX, KPNA4, SEC22C, DNAI4, FUT1, USP37, TRPM1, SMG1, SYS1, PGM2, CKAP2L, UPF3B,
SESN1, RDH16, ZNF480, ZNF483, OSBPL10, IKZF2, DIO1, BIRC2, KLHL28, DDOST, HYCC1, PARP16, GFPT1, HAUS6, TNFAIP3, SEMA5A, ZNF233, MID2, WASF3, HEXIM1, SLC16A6, WTAP, CRISP2, ANKRD22, KLHL32,
IL36B, RPS16, RIMOC1, LYSMD2, ARHGAP6, B4GALT6, TCF24, NFATC3, PPM1K, CREBRF, ERCC6L2, ZNF680, TYW3, XKR6, SCP2, VASP, PAN3, VGLL3, BCCIP, CLDN11, FKBP5, GIPC2, COL14A1, SPART, FOXF1,
KCTD16, PABIR2, RFPL4B, LSM8, RYK, MRI1, PCDH15, CHSY1, OGT, PRMT2, TNFRSF21, POLR3F, ZNF620, LHFPL3, DDX60, CLEC7A, KRT12, BOLL, TRIM21, AK2, AMER2, PURG, TFAM, BNIP3L, SREK1IP1,
PRKAR1A, LARP1B, DNAJB7, MMACHC, GALNT3, SLC25A21, RIOK2, CATSPERT, FAM161A, CCDC71L, SDK1, MTNAP1, HYDIN, ZNF552, TNFSF10, SLC30A8, HP1BP3, TCHP, ZNF587B, EMSY, LHFPL6, KIAA1586, BNIP2, ARHGEF3, PLEK,
PRTFDC1, GTF2IRD2B, RCOR3, KHDRBS3, TARS1, SRI, AKAP7, GTF2H2C_2, TMEM229A, STAR, MAGEB1, AGA, ZNF577, ARID4A, ZNF25, ZNF24, ADPRH, TNPO3, TTC7A, GPSM1, BZW2, GORAB, RALGAPB, PHACTR2, SRD5A1,
DKK1, OSR1, CFAP418, RASL11B, SPATA9, RELA, GLO1, SORCS1, STAMBP, TMSB4Y, TMEM50B, HMGCS2, TBC1D19, TBC1D13, C2orf15, ARHGAP21, EDIL3, C8orf58, CCDC3, MANEA, MME, PAIP2, GTPBP10, CD109, CD38,
ZFR, ACADL, DGKB, FOCAD, CREB1, EIF1AY, EVI5, BMP3, ADH5, PARD6G, BCHE, TJP2, ZNF615, SLC5A12, MYEF2, LRRC58, SGPP1, TERT, TTC39B, GAN, THAP2, ADAMTS3, DOP1A, RYR3, ZNF322,
PLPPR4, BCAP29, ZDBF2, CAPN14, TVP23A, PRKCI, SLC45A2, ARFIP1, LRRC70, ASZ1, DUSP18, PKHD1, CYB5D1, MAGI1, DOK6, ARMC2, SHROOM3, USP48, GTF2IRD2, TIA1, EIF4B, BEX5, ZNF304, ABI1, N4BP2L1,
TRIM2, FANCC, HOXA4, IGSF9, SCN9A, PMAIP1, MAPKAPK2, FOS, PARD3, HTR1F, TMEM209, KRAS, UGT8, OTUD7B, KLHL4, ZNF706, MRPL47, UNC119B, ZKSCAN2, ARL15, DDX6, CLCA2, PARP1, RCC2, ISX,
IFT54, RP2, EPPK1, POLI, GRM3, EIF2S3, SETD6, LYPLA1, SP4, RNF114, MRPL20, CMTR2, LRRC66, CAAP1, ZBTB39, LATS1, MDM2, ERP44, TPM3, TMEM71, USP53, B3GALT1, OTUD6B, FHL5, MED13,
PAX3, TES, TIAM2, ATG12, ANKRD18A, IL5RA, EGFL8, SLC26A7, SLC5A8, ZCCHC7, NFE2L2, GOLGA4, RIT1, TMEM144, ELAC1, GOSR1, ARL5A, WDR33, IRF4, DRC4, UBLCP1, MCF2L2, CAPRIN1, NLN, ZNF682,
TBC1D9, FRMD4B, ATP4B, MFSD1, TNFSF8, CHUK, RSU1, ADGRG7, DPY19L4, FKBP7, BTBD7
